Organism: Danio rerio
Source: FishEnrichr library GO Biological Process 2018
Set type: genes annotated to a Gene Ontology biological process

Genes (47):
- ablim1b (actin binding LIM protein 1b)
- arl13b (ARF like GTPase 13B)
- atp6v0d1 (ATPase H+ transporting V0 subunit d1)
- cby1 (chibby 1, beta catenin antagonist)
- cdc14aa (cell division cycle 14Aa)
- cdc14b (cell division cycle 14B)
- cdc42 (cell division cycle 42)
- cdk20 (cyclin dependent kinase 20)
- cep120 (centrosomal protein 120)
- cep131 (centrosomal protein 131)
- cfap126 (cilia and flagella associated protein 126)
- cibar1 (CBY1 interacting BAR domain containing 1)
- cobl (cordon-bleu WH2 repeat protein)
- cplane2 (ciliogenesis and planar polarity effector 2)
- daw1 (dynein assembly factor with WD repeats 1)
- dnah6 (dynein, axonemal, heavy chain 6)
- dync2h1 (dynein cytoplasmic 2 heavy chain 1)
- ezrb (ezrin b)
- fibpb (FGF1 intracellular binding protein b)
- hs3st1l2 (heparan sulfate (glucosamine) 3-O-sulfotransferase 1-like 2)
- hs3st3l (heparan sulfate (glucosamine) 3-O-sulfotransferase 3-like)
- ift74 (intraflagellar transport 74)
- ift80 (intraflagellar transport 80 homolog (Chlamydomonas))
- ift81 (intraflagellar transport 81 homolog)
- ift88 (intraflagellar transport 88 homolog)
- lca5 (lebercilin LCA5)
- lect2.1 (leukocyte cell derived chemotaxin 2, tandem duplicate 1)
- mns1 (meiosis-specific nuclear structural 1)
- poc1b (POC1 centriolar protein B)
- rer1 (retention in endoplasmic reticulum sorting receptor 1)
- sept2
- septin3 (septin 3)
- septin6 (septin 6)
- septin8a (septin 8a)
- septin8b (septin 8b)
- septin9a (septin 9a)
- septin9b (septin 9b)
- si:dkey-224e22
- tmem231 (transmembrane protein 231)
- tmem67 (transmembrane protein 67)
- tsc1a (TSC complex subunit 1a)
- ttc17 (tetratricopeptide repeat domain 17)
- tubb4bb (tubulin, beta 4B class IVbb)
- wdr5 (WD repeat domain 5)
- zgc:63587 (zgc:63587)
- zgc:77752 (zgc:77752)
- znf703 (zinc finger protein 703)

Gene set: lrrc61
